Organism: Candida albicans SC5314
Source: Gene Ontology annotations
Aspect: molecular function
Evidence codes: IBA biological aspect of ancestor

Genes annotated directly (1):
- CAALFM_C304630WA (uncharacterized protein): enables, IBA

GO term: FMN transmembrane transporter activity
Enables the directed movement of flavine mononucleotide (FMN) from one side of a membrane to the other.
Identifier: GO:0044610
Synonyms: flavine mononucleotide transmembrane transporter activity
Parent terms: is a nucleotide transmembrane transporter activity; is a carbohydrate derivative transmembrane transporter activity
